Organism: Caenorhabditis elegans
Source: Alliance of Genome Resources curated wild-type expression

Genes expressed here (1):
- dig-1 (Mesocentin): (Nematoda Life Stage, in situ reporter) PMID:16887823

Structure: SM2R.pa
post-embryonic cell of pedigree SM2R.pa
Identifier: WBbt:0007332
Parent terms: is a post-embryonic cell
